GO term: clathrin-cargo adaptor activity
Species: Nakaseomyces glabratus CBS 138
Database: Gene Ontology annotations
Description: Bringing together a cargo protein with clathrin, responsible for the formation of endocytic vesicles.
Identifier: GO:0035615
Synonyms: clathrin adaptor activity; clathrin-associated adaptor activity
Parent terms: is a cargo adaptor activity
Aspect: molecular function
Evidence codes: IEA electronic annotation

Genes annotated directly (2):
- APS1 (Aps1p): enables, IEA
- CAGL0F04389g: enables, IEA
